SNU-61
Homo sapiens, Harmonizome dataset COSMIC Cell Line Gene Mutation Profiles

cell line derived from large intestine (Cancer Cell Line Encyclopedia)

Set type: cell line
Association: gene-cell line associations by mutation of gene in cell line
Measurement: gene mutation by data aggregation

Genes (554):
TBC1D4, BRD4, TMPRSS13, HCFC2, POLG2, KRT76, UHRF1, ENTPD4, ANXA13, SPATA20, DHH, TAS2R14, PCMTD2, PLCB3, EPHX1, CASKIN1, UNC5A, EPB41L2, MYO1B, IQCJ-SCHIP1, FAM170B, OR4C13, ERBB2, APC, FCHO2,
SYNPO2L, ATXN7L1, MPDZ, TMEM225, ZNFX1, SLC26A9, SYCP2, SLC5A11, PCLO, ADGRF4, ANKS1B, SPAG11A, ITGA9, PCDHGA1, AHCY, SPAG9, ENKUR, GPRC5C, THSD7A, INTS7, DEFB131A, TBC1D31, LAMC3, SLC41A2, ATP13A3,
LCP2, MUC16, AXIN1, CAPN1, ATXN7L3, GRK7, LINGO3, STX1A, TPCN1, CDC20B, HCLS1, RB1CC1, MTCL1, TET3, FRMD4A, CACNG5, SULF2, ACOT11, FUNDC2P1, RAPGEF1, FRAS1, ARHGAP44, MYEF2, KRT3, MANEAL,
HLA-B, ADAMTS12, FBXL5, TAX1BP1, KRT74, ITPR1, GABRP, MED26, IRF2BP2, ADCY2, ZNF793, RIMS1, TAF2, SBF1, AATF, REST, FRZB, SLC12A8, KRTAP5-2, R3HDML, CHRNB4, SLC18A2, NPL, CEP350, ARFIP2,
TSHZ3, LCE3A, ALMS1, MROH2B, ZFYVE28, HARBI1, HUWE1, NAALAD2, N4BP2, VCX, POM121, DPH6, LHFPL6, MAP2K3, TTLL13, KRTAP10-2, SHROOM2, CNOT6L, KRTAP9-8, TPR, SDF4, TIMELESS, SNN, PFKL, VWA3B,
WNK1, CLCN2, MED12L, KALRN, PAOX, CADM4, DENND6B, ANGPTL5, SYAP1, ANOS1, NOL10, SLC25A31, PHACTR4, TXNDC16, VCAN, NEU2, CDH9, GALNT13, ARHGAP30, SANBR, SORL1, SHANK2, GPR161, LRP1B, DDB2,
RXRA, ABCB1, DIS3, ALG13, BFAR, ASPSCR1, TLR5, TNNI3K, FRMD6, DNAH10, ZNF517, GSE1, SERPINA3, ANO8, TBC1D12, PLAG1, PLXNB2, CCKAR, IGSF10, PDE4DIP, TNS4, LAMA1, TP53, GAA, SLC22A15,
COL8A2, ICE1, USP19, MYO15A, TECPR2, UNC45B, NSUN7, ATM, WDR72, HSPG2, MROH7, POTEG, PCDHB7, PLEC, ZC2HC1C, MATN2, PRDX1, FLG, RTN4RL1, MAP4, NOS3, DPP4, MRPL37, TENM1, RTP1,
CCDC18, CLCA4, ZNF124, NHSL3, PLEKHA4, CCDC148, WLS, ZNF219, PLXNA2, FRMPD4, TM9SF3, ZSCAN10, NOP14, RAD54L2, SLC16A4, GC, RASA2, ANKRD26, ASPM, INTU, CBFA2T2, NMT1, CLSPN, OBSL1, OLA1,
PWP1, NUP210, KRTAP4-4, PKD1L2, COL1A1, SPATA17, KCNIP3, ZNF860, MUC5AC, ARID2, ZFC3H1, PTGIS, ZNF213, MFGE8, ASXL3, SIGLEC16, LARGE2, ZNF804A, YIPF7, COL13A1, PIK3R1, KLKB1, ANK3, RDH11, MOCOS,
ANO7, LIMS1, CUX1, POR, WDFY4, CBLC, MYH7B, PZP, MAP3K20, RASSF5, KLHL5, BSN, MST1, HTR3E, NCAPD3, CAMK2G, PKD1, NCDN, POT1, LHX4, SLC67A1, WDR87, ARRDC5, FAM161B, CHM,
LRRIQ3, ZNF607, NOS1, CD46, RFX2, HCN4, COBL, DNMT1, CELSR3, DPYD, MAB21L2, SNED1, DCLK3, TTN, RANBP2, KRTAP4-16, TXLNB, PADI1, BAZ2A, DCAF8, TRIOBP, SFMBT2, ADAM23, LCE6A, TRIP11,
EPHB2, GAREM2, EYA1, POTEF, TRIB3, LRP1, IGSF21, PDCD11, KRT36, ERGIC2, MUC17, CMKLR1, OR2M4, U2SURP, ZKSCAN2, RADIL, MTCL2, PTGS1, AASS, MDGA2, FCN1, PDXDC2P-NPIPB14P, DIDO1, UBE4A, PBX4,
RPS24, CMPK2, FER1L6, OSBPL7, B3GALT5, OTOP2, PBRM1, PLD6, DLGAP5, PKD2L2, PGAM4, TPPP2, FBXO4, ANKRD10, ALYREF, COL4A3, FAT4, ITGA7, GMDS, IHO1, PYGO1, KDM3A, HOXA1, CNTN5, ACP6,
GLT1D1, SLFNL1, RALGPS1, ASXL1, NR4A3, KRAS, EML5, PCDHGA7, CDH1, CD14, FASTKD2, PRDM16, SERPINA5, ANKRD36, BCLAF1, COG1, PARP14, TOB1, UNC45A, PCYOX1, ACD, MAT1A, GAN, TSSK2, PCDH8,
HACD3, SLC6A2, PDE1C, SPANXN1, HSDL2, ANKRD16, STARD8, CHD1L, AGAP3, NCOA2, EXPH5, HPN, DDX11, SGK2, MS4A13, FBXO41, TSHB, ENGASE, RNF26, B4GALT2, ACSM5, TCEAL4, MAGEB16, TICAM1, RBBP8,
SMARCC2, ATG2A, KRT75, KCTD18, SPHKAP, USP32, MUC6, OR8H3, ZFYVE26, CCDC3, TLR2, TRERF1, BCL9L, ADAMTS3, WWP1, ATAD3C, DSG2, NAV2, GPR149, KIF26B, PCDHAC1, CTNNA2, QPRT, SOX14, CEP162,
RETSAT, LRWD1, HEATR5A, EPX, POLR3E, ANXA6, C5, LMTK2, TAF4B, FAT3, NOD2, ZEB2, PIK3R4, LIMK1, DUSP22, ABCA6, KCNJ12, SERAC1, ERP44, PTPRU, ZFAND2B, HMCN1, AFF3, RCC2, STAG1,
NUF2, PCDHB6, HSD17B7, STAC3, TMPRSS11A, CASK, TUBB3, DENND1A, GCK, KRT7, SHOX2, EVA1A, PRKD3, KRT73, GORASP1, NAMPTP1, GPR17, ZNF414, CHD6, ADCY5, LMF1, BRSK1, ZNF518B, TMEM39A, SCHIP1,
SMARCC1, NFIB, MAP4K5, PKHD1L1, LBP, MAD2L2, PCDH15, NRAP, MGA, APOB, GOLGA5, GMPPB, DUS2, HSPB1, KAZN, ARHGDIG, DDX55, PCDHA6, ARNT, PCDHA4, MFN1, DSG1, TBC1D20, ITPRIP, TVP23C,
ADORA3, LTB4R2, INO80E, RTL1, NUAK2, MAP3K19, ZNF573, RICTOR, LIPG, POC5, ST6GALNAC3, PLA2G4D, SIX6, MYOD1, DIAPH3, CYP20A1, FAM193A, STYK1, CLUH, ACTL8, HSD17B13, SAAL1, MACF1, DNAH8, WDR33,
KPTN, HPSE2, RIOX2, AP2A2, SDK1, MUC5B, TTC21A, BAZ1A, FRG2C, ZBBX, ABCA3, KRTAP10-7, SCN4B, CTSE, SPOPL, PYY, SPATA3, PRTG, PDIA4, KIF13A, ATP1A2, FANCD2, NEB, KLHL27, ACADL,
LUZP1, TCF20, ACADM, DNAH17
